# galactosylgalactosylglucosylceramide beta-D-acetylgalactosaminyltransferase activity

Organism: Macaca mulatta
Source: Gene Ontology annotations
Aspect: molecular function
Evidence codes: IEA electronic annotation

Catalysis of the reaction: UDP-N-acetyl-D-galactosamine + alpha-D-galactosyl-(1->4)-beta-D-galactosyl-(1->4)-beta-D-glucosylceramide = UDP + beta-N-acetyl-D-galactosaminyl-(1->3)-alpha-D-galactosyl-(1->4)-beta-D-galactosyl-(1->4)-beta-D-glucosylceramide.

Genes annotated directly (1):
- B3GALNT1 (beta-1,3-N-acetylgalactosaminyltransferase 1): enables, IEA

Identifier: GO:0047273
Synonyms: globotriosylceramide beta-1,6-N-acetylgalactosaminyltransferase activity
Parent terms: is a acetylgalactosaminyltransferase activity
